Organism: Escherichia coli K-12
Source: iModulonDB, PRECISE 278
Method: independent component analysis of RNA-seq profiles; genes with weights of opposite sign move in opposite directions

Genes (9):
- hisC (histidinol-phosphate aminotransferase): weight +0.268
- hisD (histidinal/histidinol dehydrogenase): weight +0.264
- hisG (ATP phosphoribosyltransferase): weight +0.250
- hisB (imidazoleglycerol-phosphate dehydratase/histidinol-phosphatase): weight +0.238
- hisH (imidazole glycerol phosphate synthase subunit HisH): weight +0.238
- hisA (1-(5-phosphoribosyl)-5-): weight +0.236
- hisF (imidazole glycerol phosphate synthase subunit HisF): weight +0.227
- hisI (putative bifunctional phosphoribosyl-AMP cyclohydrolase/phosphoribosyl-ATP pyrophosphatase): weight +0.203
- serB (phosphoserine phosphatase): weight -0.176

iModulon: His-tRNA
Regulator: His-tRNA
Function: Histidine biosynthesis
Category: Amino Acid and Nucleotide Biosynthesis
